histone deacetylase activity, hydrolytic mechanism
Caenorhabditis elegans, Gene Ontology annotations

Catalysis of the reaction: H2O + N6-acetyl-L-lysyl-[histone] = acetate + L-lysyl-[histone].

Identifier: GO:0141221
Synonyms: histone deacetylase activity, NAD-independent
Parent terms: is a histone deacetylase activity; is a hydrolase activity, acting on carbon-nitrogen (but not peptide) bonds, in linear amides
Aspect: molecular function
Evidence codes: IEA electronic annotation

Genes annotated directly: enables, IEA (9):
- hda-10 (Histone deacetylase domain-containing protein)
- hda-3 (Histone deacetylase)
- hda-2 (Putative histone deacetylase 2)
- hda-6 (Histone deacetylase 6;UBP-type domain-containing protein;histone deacetylase)
- hda-5 (Histone deacetylase domain-containing protein)
- hda-11 (Histone deacetylase 11)
- F43G6.17 (Histone deacetylase domain-containing protein)
- hda-1 (Histone deacetylase 1)
- hda-4 (Histone deacetylase 4)
